# Congenital absence of kidney

Organism: Homo sapiens
Source: Enrichr library DisGeNET
Set type: genes associated with a disease
Resource: https://www.disgenet.org

Genes (51):
- RET (ret proto-oncogene)
- FANCE (FA complementation group E)
- CEP55 (centrosomal protein 55)
- LRP4 (LDL receptor related protein 4)
- MKS1 (MKS transition zone complex subunit 1)
- EYA1 (EYA transcriptional coactivator and phosphatase 1)
- SOX8 (SRY-box transcription factor 8)
- PAX2 (paired box 2)
- CFTR (CF transmembrane conductance regulator)
- SALL4 (spalt like transcription factor 4)
- CIT (citron rho-interacting serine/threonine kinase)
- PUF60 (poly(U) binding splicing factor 60)
- VANGL1 (VANGL planar cell polarity protein 1)
- HOXD13 (homeobox D13)
- FREM2 (FRAS1 related extracellular matrix 2)
- SDCCAG8 (SHH signaling and ciliogenesis regulator SDCCAG8)
- FANCC (FA complementation group C)
- ANOS1 (anosmin 1)
- SIX1 (SIX homeobox 1)
- CCNQ (cyclin Q)
- PHGDH (phosphoglycerate dehydrogenase)
- SH2B1 (SH2B adaptor protein 1)
- INSL3 (insulin like 3)
- ZIC3 (Zic family zinc finger 3)
- TFAP2A (transcription factor AP-2 alpha)
- WNT3 (Wnt family member 3)
- CPLANE1 (ciliogenesis and planar polarity effector complex subunit 1)
- FREM1 (FRAS1 related extracellular matrix 1)
- FGF10 (fibroblast growth factor 10)
- GDNF (glial cell derived neurotrophic factor)
- FUZ (fuzzy planar cell polarity protein)
- FRAS1 (Fraser extracellular matrix complex subunit 1)
- DHCR7 (7-dehydrocholesterol reductase)
- FANCB (FA complementation group B)
- SPRY1 (sprouty RTK signaling antagonist 1)
- RXFP2 (relaxin family peptide receptor 2)
- FANCD2 (FA complementation group D2)
- TP63 (tumor protein p63)
- FGFR3 (fibroblast growth factor receptor 3)
- FANCA (FA complementation group A)
- WNT4 (Wnt family member 4)
- FGFR1 (fibroblast growth factor receptor 1)
- KIF14 (kinesin family member 14)
- FGF20 (fibroblast growth factor 20)
- FGFR2 (fibroblast growth factor receptor 2)
- GREB1L (GREB1 like retinoic acid receptor coactivator)
- SOX9 (SRY-box transcription factor 9)
- ATRX (ATRX chromatin remodeler)
- RPL26 (ribosomal protein L26)
- SERPINA4 (serpin family A member 4)
- ITGA8 (integrin subunit alpha 8)
